Gene set: galr2
Species: Homo sapiens
Database: Harmonizome dataset GeneRIF Biological Term Annotations
Description: galanin receptor 2. Galanin is an important neuromodulator present in the brain, gastrointestinal system, and hypothalamopituitary axis. It is a 30-amino acid non-C-terminally amidated peptide that potently stimulates growth hormone secretion, inhibits cardiac vagal slowing of heart rate, abolishes sinus arrhythmia, and inhibits postprandial gastrointestinal motility. The actions of galanin are mediated through interaction with specific membrane receptors that are members of the 7-transmembrane family of G protein-coupled receptors. GALR2 interacts with the N-terminal residues of the galanin peptide. The primary signaling mechanism for GALR2 is through the phospholipase C/protein kinase C pathway (via Gq), in contrast to GALR1, which communicates its intracellular signal by inhibition of adenylyl cyclase through Gi. However, it has been demonstrated that GALR2 couples efficiently to both the Gq and Gi proteins to simultaneously activate 2 independent signal transduction pathways. [provided by RefSeq, Jul 2008] (NCBI Entrez Gene Database, 8811)
Set type: biological term
Association: gene-biological term associations from literature-supported statements describing functions of genes
Measurement: association by literature curation

Genes (6):
GAL, GALR1, GALR2, GALR3, ITPR1, KCNMA1
